PMC9098388-41590 2022 1185 MOESM6 ESM.xlsx-2021 08 31 CBK KD N 3 gh-Primary 1 AR
Homo sapiens, Enrichr library Rummagene transcription factors

Study: PMC9098388
Set type: gene sets mined from supplementary tables of open-access papers
Resource: https://rummagene.com/

Genes (12):
PLAC8 C4B_2 BBS9 C2 SUPT20H C9 C7 C5 C3 C4A C4B C6
